Phenotype: abnormal bulbourethral gland morphology
Species: Mus musculus
Database: Mouse Genome Informatics, Mammalian Phenotype annotations of single-gene genotypes
Description: any structural anomaly of any of the small paired racemose (compound tubulo-alveolar) glands below the apex of the prostate in males, located posterolateral to the membranous portion of the urethra at the base of the penis, between the two layers of the fascia of the urogenital diaphragm, in the deep perineal pouch, and enclosed by transverse fibers of the sphincter urethrae membranaceae muscle; they secrete a clear fluid known as pre-ejaculate (Cowper's fluid), and are homologous to the greater vestibular (Bartholin's) glands in the female
Identifier: MP:0001169
Synonyms: abnormal bulbo-urethral gland morphology; abnormal Cowper's gland morphology; abnormal glandula bulbourethralis morphology; abnormal Mery gland morphology
Parent terms: is a abnormal internal male genitalia morphology; is a abnormal male accessory sex gland morphology
Child terms with annotated genes: bulbourethral gland hyperplasia (1); absent bulbourethral gland (3); bulbourethral gland cyst (1); abnormal bulbourethral gland development (1); small bulbourethral gland (3)

Genes whose perturbation gives this phenotype (3):
- Gnptab (N-acetylglucosamine-1-phosphate transferase, alpha and beta subunits): Gnptab<Gt(OST97730)Lex>/Gnptab<Gt(OST97730)Lex> PMID:17962477
- Nkx3-1 (NK3 homeobox 1): Nkx3-1<tm1Hha>/Nkx3-1<tm1Hha> PMID:10906459
- Tgfb2 (transforming growth factor, beta 2): Tgfb2<tm1Doe>/Tgfb2<+> PMID:12220125

Further genes annotated to more specific terms (5):
Lhb Cyp11a1 Nog Fgf10 Lhcgr
